# GRM7-AS1

Organism: Homo sapiens
Source: Enrichr library lncHUB lncRNA Co-Expression
Set type: genes whose expression correlates most with the named gene across public RNA-seq samples
Resource: https://amp.pharm.mssm.edu/lnchub/

Genes (100):
- SH2B2 (SH2B adaptor protein 2)
- ERFL (ETS repressor factor like)
- YBEY (ybeY metalloendoribonuclease)
- KRTAP15-1 (keratin associated protein 15-1)
- CORO1A (coronin 1A)
- SH2D7 (SH2 domain containing 7)
- GNG8 (G protein subunit gamma 8)
- C9orf57 (chromosome 9 open reading frame 57)
- OR4X1 (olfactory receptor family 4 subfamily X member 1)
- INKA1 (inka box actin regulator 1)
- CD19 (CD19 molecule)
- RASL11A (RAS like family 11 member A)
- SHISAL2A (shisa like 2A)
- ARMC12 (armadillo repeat containing 12)
- SPMIP7 (sperm microtubule inner protein 7)
- P2RX5 (purinergic receptor P2X 5)
- VPREB3 (V-set pre-B cell surrogate light chain 3)
- KRTAP23-1 (keratin associated protein 23-1)
- S1PR2 (sphingosine-1-phosphate receptor 2)
- CD72 (CD72 molecule)
- CD22 (CD22 molecule)
- AANAT (aralkylamine N-acetyltransferase)
- SMIM20 (small integral membrane protein 20)
- HLA-DOB (major histocompatibility complex, class II, DO beta)
- RPS19 (ribosomal protein S19)
- LAPTM5 (lysosomal protein transmembrane 5)
- SLC6A16 (solute carrier family 6 member 16)
- CORO1B (coronin 1B)
- SHISA8 (shisa family member 8)
- EFCAB9 (EF-hand calcium binding domain 9)
- ZNF581 (zinc finger protein 581)
- KRT32 (keratin 32)
- OR5AN1 (olfactory receptor family 5 subfamily AN member 1)
- SEPTIN1 (septin 1)
- SASH3 (SAM and SH3 domain containing 3)
- DNAJC5B (DnaJ heat shock protein family (Hsp40) member C5 beta)
- SCIMP (SLP adaptor and CSK interacting membrane protein)
- LMO2 (LIM domain only 2)
- TNFRSF17 (TNF receptor superfamily member 17)
- CNR2 (cannabinoid receptor 2)
- CD27 (CD27 molecule)
- HMHB1 (histocompatibility minor HB-1)
- SNX11 (sorting nexin 11)
- C8orf89 (chromosome 8 open reading frame 89)
- TNFRSF13C (TNF receptor superfamily member 13C)
- DTX1 (deltex E3 ubiquitin ligase 1)
- OR4S1 (olfactory receptor family 4 subfamily S member 1)
- LYL1 (LYL1 basic helix-loop-helix family member)
- TBC1D22A (TBC1 domain family member 22A)
- BIK (BCL2 interacting killer)
- HMCES (5-hydroxymethylcytosine binding, ES cell specific)
- RPS28 (ribosomal protein S28)
- ABI3 (ABI family member 3)
- LY9 (lymphocyte antigen 9)
- MIXL1 (Mix paired-like homeobox)
- LIMD2 (LIM domain containing 2)
- SERPINA9 (serpin family A member 9)
- PSMB11 (proteasome subunit beta 11)
- ZC3H12D (zinc finger CCCH-type containing 12D)
- LY86 (lymphocyte antigen 86)
- LTB (lymphotoxin beta)
- IL40 (interleukin 40)
- NFKBIE (NFKB inhibitor epsilon)
- PTTG2 (pituitary tumor-transforming 2)
- ANKRD30BL (ankyrin repeat domain 30B like)
- ITGAD (integrin subunit alpha D)
- ELL3 (elongation factor for RNA polymerase II 3)
- WAS (WASP actin nucleation promoting factor)
- NUDT18 (nudix hydrolase 18)
- BORCS6 (BLOC-1 related complex subunit 6)
- ESR2 (estrogen receptor 2)
- ARHGAP25 (Rho GTPase activating protein 25)
- SS18L2 (SS18 like 2)
- MAP4K1 (mitogen-activated protein kinase kinase kinase kinase 1)
- TSLIG1 (tRNA splicing ligase complex subunit 1)
- BFSP2 (beaded filament structural protein 2)
- OR8B8 (olfactory receptor family 8 subfamily B member 8)
- KBTBD8 (kelch repeat and BTB domain containing 8)
- IZUMO4 (IZUMO family member 4)
- SHLD1 (shieldin complex subunit 1)
- TIPE2 (TNF alpha induced protein 8 like 2)
- GPR18 (G protein-coupled receptor 18)
- GNGT2 (G protein subunit gamma transducin 2)
- PTPRCAP (protein tyrosine phosphatase receptor type C associated protein)
- RPL28 (ribosomal protein L28)
- OR14J1 (olfactory receptor family 14 subfamily J member 1)
- MEF2B (myocyte enhancer factor 2B)
- RPL21 (ribosomal protein L21)
- ST20 (suppressor of tumorigenicity 20)
- ZNF48 (zinc finger protein 48)
- PHOSPHO1 (phosphoethanolamine/phosphocholine phosphatase 1)
- BORCS8-MEF2B (BORCS8-MEF2B readthrough)
- CD79B (CD79b molecule)
- CCDC28B (coiled-coil domain containing 28B)
- TLR9 (toll like receptor 9)
- HLA-DPB1 (major histocompatibility complex, class II, DP beta 1)
- EVC2 (EvC ciliary complex subunit 2)
- TLR10 (toll like receptor 10)
- NLRP4 (NLR family pyrin domain containing 4)
- TBC1D10C (TBC1 domain family member 10C)
